Organism: Homo sapiens
Source: Enrichr library Rare Diseases GeneRIF Gene Lists
Set type: genes associated with a disease
Resource: https://www.ncbi.nlm.nih.gov/gene/about-generif

Genes (28):
TPM1, PPP3CB, SMAD4, SMAD3, B3GAT3, NF1, TBX2, CHST3, SHOC2, MAP2K1, FBN2, FBN1, PLD1, TGFB1, TBX5, PLCE1, CYP2C9, HAND1, FLNA, MEF2C, PTPN11, KMT2D, MAP2K2, VKORC1, CAMK1,
HSPA1A, JAM3, PPP3R1

Set: Congenital mitral malformation
